# TG(20:3(5Z,8Z,11Z)/20:3(5Z,8Z,11Z)/22:4(7Z,10Z,13Z,16Z))

Organism: Homo sapiens
Source: Harmonizome dataset HMDB Metabolites of Enzymes
Set type: metabolite
Association: protein-metabolite associations by manual literature curation
Measurement: association by literature curation

Genes (34):
- P4HB (prolyl 4-hydroxylase subunit beta)
- MTTP (microsomal triglyceride transfer protein)
- APOA4 (apolipoprotein A4)
- CD36 (CD36 molecule (CD36 blood group))
- PNPLA3 (patatin like domain 3, 1-acylglycerol-3-phosphate O-acyltransferase)
- LIPF (lipase F, gastric type)
- MGLL (monoglyceride lipase)
- PNLIP (pancreatic lipase)
- APOA5 (apolipoprotein A5)
- PNLIPRP1 (pancreatic lipase related protein 1)
- CETP (cholesteryl ester transfer protein)
- PNPLA4 (patatin like domain 4, phospholipase and triacylglycerol lipase)
- CES1 (carboxylesterase 1)
- MOGAT1 (monoacylglycerol O-acyltransferase 1)
- LIPE (lipase E, hormone sensitive type)
- CPT1B (carnitine palmitoyltransferase 1B)
- PNLIPRP2 (pancreatic lipase related protein 2 (gene/pseudogene))
- CPT1A (carnitine palmitoyltransferase 1A)
- DGAT2 (diacylglycerol O-acyltransferase 2)
- APOE (apolipoprotein E)
- MOGAT2 (monoacylglycerol O-acyltransferase 2)
- APOA1 (apolipoprotein A1)
- PLB1 (phospholipase B1)
- LPL (lipoprotein lipase)
- LIPG (lipase G, endothelial type)
- LIPA (lipase A, lysosomal acid type)
- CEL (carboxyl ester lipase)
- DGAT1 (diacylglycerol O-acyltransferase 1)
- APOB (apolipoprotein B)
- SLC27A1 (solute carrier family 27 member 1)
- CPT2 (carnitine palmitoyltransferase 2)
- APOC3 (apolipoprotein C3)
- MOGAT3 (monoacylglycerol O-acyltransferase 3)
- LIPC (lipase C, hepatic type)

Link: http://www.hmdb.ca/metabolites/HMDB51094
